GO term: purine-containing compound biosynthetic process
Species: Caenorhabditis elegans
Database: Gene Ontology annotations
Description: The chemical reactions and pathways resulting in the formation of a purine-containing compound, i.e. any compound that contains purine or a formal derivative thereof.
Identifier: GO:0072522
Synonyms: purine and derivative biosynthetic process; purine-containing compound anabolism; purine-containing compound biosynthesis; purine-containing compound formation; purine-containing compound synthesis
Parent terms: is a biosynthetic process; is a purine-containing compound metabolic process
Child terms with annotated genes: purine nucleotide biosynthetic process (93); purine nucleobase biosynthetic process (5); coenzyme A biosynthetic process (6); purine nucleoside bisphosphate biosynthetic process (1); purine nucleoside biosynthetic process (5); purine-containing compound salvage (10); acyl-CoA biosynthetic process (11)
Aspect: biological process
Evidence codes: IEA electronic annotation

Genes annotated directly (1):
- adk-1 (Adenosine kinase): involved in, IEA

Further genes annotated to more specific terms (112):
gcy-28, pdhb-1, paic-1, Y82E9BR.3, acy-3, gcy-5, cyc-1, acs-19, T22D1.3, dlat-2, gcy-12, odr-1, atp-1, pps-1, gcy-4, pnp-1, R53.4, pgm-2, cox-5B, F54D5.7, atp-6, adah-1, gcy-19, gcy-8, F13E6.2,
kynu-1, qns-1, gcy-23, let-754, ppcd-1, R05D3.6, asb-1, gcy-35, ndx-4, asg-2, adsl-1, acly-1, pnk-1, F38B2.4, atp-5, gcy-22, W04G3.5, acly-2, nmat-2, gmps-1, atp-2, gcy-6, hpo-18, adss-1, gcy-7,
pod-2, ndk-1, gcy-17, Y71H2AM.6, nprt-1, gcy-29, mlcd-1, aprt-1, prps-1, gcy-33, pfas-1, guk-1, asb-2, gcy-3, atp-4, gcy-1, asg-1, gcy-21, daf-11, R04F11.2, F58F12.1, vha-10, gcy-27, F38B6.4, adal-1,
dlat-1, unc-32, T26E3.7, atp-3, gcy-31, gcy-25, F17C8.9, acy-4, atic-1, acy-1, gcy-34, T05G5.5, acy-2, haao-1, gcy-37, ampd-1, nadk-2, Y69A2AR.18, gcy-9, nmat-1, Y65B4A.8, gcy-14, gcy-13, gcy-20, gcy-11,
gcy-32, exc-12, ZC262.5, T28F3.5, kmo-1, pnk-4, pdha-1, ppat-1, hprt-1, gcy-18, gcy-15, gcy-36
